TG(14:0/18:2(9Z,12Z)/20:3n6)
Homo sapiens, Harmonizome dataset HMDB Metabolites of Enzymes

Link: http://www.hmdb.ca/metabolites/HMDB42529
Set type: metabolite
Association: protein-metabolite associations by manual literature curation
Measurement: association by literature curation

Genes (34):
CPT1A, PNPLA4, LIPE, LPL, CPT1B, CEL, P4HB, MTTP, LIPC, SLC27A1, MOGAT2, CPT2, APOA5, PNLIP, APOB, APOA4, LIPG, MGLL, APOE, CES1, CETP, CD36, APOA1, PNLIPRP1, LIPA,
MOGAT1, LIPF, MOGAT3, PNPLA3, DGAT2, APOC3, DGAT1, PNLIPRP2, PLB1
